# chaperone-mediated protein complex assembly

Organism: Drosophila melanogaster
Source: Gene Ontology annotations
Aspect: biological process
Evidence codes: IBA biological aspect of ancestor; IEA electronic annotation; ISS sequence or structural similarity

The aggregation, arrangement and bonding together of a set of components to form a protein complex, mediated by chaperone molecules that do not form part of the finished complex.

Genes annotated directly (4):
- CG12379 (uncharacterized protein): involved in, ISS; IBA
- CG8206 (uncharacterized protein): involved in, ISS; IBA
- Hsp110 (Heat shock protein 110): involved in, ISS
- Lon (Lon protease): involved in, IEA

Genes annotated directly: involved in, IBA (4):
CG13920, CG14483, p23, PSMG1

Identifier: GO:0051131
Synonyms: cellular chaperone-mediated protein complex assembly; protein complex assembly, multichaperone pathway
Parent terms: is a protein-containing complex assembly
